microRNA set: regulation of cell cycle (GO:0051726)
Species: Rattus norvegicus
Database: miEAA, GO Annotations indirect mature

microRNAs (32):
rno-miR-30a-5p rno-miR-124-3p rno-miR-30b-5p rno-miR-322-5p rno-miR-26b-5p rno-miR-98-5p rno-miR-144-3p rno-miR-26a-5p rno-miR-212-3p rno-miR-338-3p rno-miR-15b-5p rno-miR-16-5p rno-miR-499-5p rno-miR-29a-3p rno-miR-34a-5p rno-miR-21-5p rno-miR-1-3p rno-miR-216a-5p rno-miR-351-5p rno-miR-145-5p rno-miR-17-5p rno-miR-30c-5p rno-miR-29b-3p rno-miR-292-5p rno-miR-21-3p
rno-miR-222-3p rno-miR-106b-5p rno-miR-93-5p rno-miR-181a-5p rno-miR-221-3p rno-miR-34c-5p rno-miR-132-3p
